Organism: Caenorhabditis elegans
Source: WormEnrichr library RNAi Phenotypes WormBase 2018
Set type: genes associated with a phenotype

Genes (19):
- rps-7 (Small ribosomal subunit protein eS7)
- fars-1 (phenylalanine--tRNA ligase)
- atp-1 (ATP synthase subunit alpha, mitochondrial)
- rpl-19 (Large ribosomal subunit protein eL19)
- cdc-26 (Anaphase-promoting complex subunit CDC26)
- stip-1 (Septin and tuftelin-interacting protein 1 homolog;Tuftelin interacting protein N-terminal domain-containing protein)
- rpl-23A.2 (Large ribosomal subunit protein uL23B)
- rps-20 (Small ribosomal subunit protein uS10)
- hsp-6 (Heat shock protein hsp-6)
- F25H2.4 (MPN domain-containing protein)
- nuo-2 (NADH dehydrogenase)
- rps-26 (Small ribosomal subunit protein eS26)
- tin-44 (putative mitochondrial import inner membrane translocase subunit tin-44)
- vha-10 (putative V-type proton ATPase subunit G)
- idha-1 (putative isocitrate dehydrogenase)
- tlf-1 (TATA box-binding protein-like 1)
- asg-1 (putative ATP synthase subunit g 1, mitochondrial)
- K07A12.5 (MBD domain-containing protein;Pre-mRNA-splicing factor SLU7;Pre-mRNA-splicing factor SYF2)
- ncbp-1 (Nuclear cap-binding protein subunit 1)

Gene list: embryonic terminal arrest variable emb WBPhenotype:0000051
